# negative regulation of cilium assembly (GO:1902018)

Organism: Mus musculus
Source: miEAA, GO Annotations indirect mature

microRNAs (52):
- mmu-miR-10a-5p
- mmu-miR-10b-5p
- mmu-miR-1195
- mmu-miR-1199-5p
- mmu-miR-124-3p
- mmu-miR-129-5p
- mmu-miR-139-5p
- mmu-miR-186-5p
- mmu-miR-1896
- mmu-miR-1929-5p
- mmu-miR-1932
- mmu-miR-1934-5p
- mmu-miR-194-5p
- mmu-miR-200b-3p
- mmu-miR-200c-3p
- mmu-miR-216b-5p
- mmu-miR-22-3p
- mmu-miR-26a-5p
- mmu-miR-3082-5p
- mmu-miR-3089-5p
- mmu-miR-3100-5p
- mmu-miR-339-5p
- mmu-miR-34b-5p
- mmu-miR-374c-5p
- mmu-miR-375-3p
- mmu-miR-429-3p
- mmu-miR-450a-5p
- mmu-miR-466b-3p
- mmu-miR-466c-3p
- mmu-miR-466d-5p
- mmu-miR-466i-5p
- mmu-miR-466k
- mmu-miR-466l-5p
- mmu-miR-466p-3p
- mmu-miR-5098
- mmu-miR-5101
- mmu-miR-5121
- mmu-miR-5135
- mmu-miR-665-3p
- mmu-miR-666-3p
- mmu-miR-669b-5p
- mmu-miR-669d-5p
- mmu-miR-669f-3p
- mmu-miR-694
- mmu-miR-698-3p
- mmu-miR-703
- mmu-miR-706
- mmu-miR-744-5p
- mmu-miR-758-3p
- mmu-miR-759
- mmu-miR-804
- mmu-miR-876-5p
